Organism: Homo sapiens
Source: Harmonizome dataset Tabula Sapiens Gene-Cell Associations
Set type: cell type
Association: gene-cell type associations by differential expression of gene across cell types
Measurement: gene expression by RNA-seq

Genes (100):
- GNLY (granulysin)
- NRGN (neurogranin)
- TTN (titin)
- PRPS2 (phosphoribosyl pyrophosphate synthetase 2)
- ENO3 (enolase 3)
- FCN1 (ficolin 1)
- TPM1 (tropomyosin 1)
- HACD1 (3-hydroxyacyl-CoA dehydratase 1)
- MMP11 (matrix metallopeptidase 11)
- ITGA2B (integrin subunit alpha 2b)
- HBA2 (hemoglobin subunit alpha 2)
- KLRF1 (killer cell lectin like receptor F1)
- NREP (neuronal regeneration related protein)
- NEFH (neurofilament heavy chain)
- CACNA2D2 (calcium voltage-gated channel auxiliary subunit alpha2delta 2)
- HBA1 (hemoglobin subunit alpha 1)
- MYOM1 (myomesin 1)
- ZG16B (zymogen granule protein 16B)
- DRAXIN (dorsal inhibitory axon guidance protein)
- NAIP (NLR family apoptosis inhibitory protein)
- EHHADH (enoyl-CoA hydratase and 3-hydroxyacyl CoA dehydrogenase)
- KHK (ketohexokinase)
- MYLK3 (myosin light chain kinase 3)
- SLC8A1 (solute carrier family 8 member A1)
- AMY2B (amylase alpha 2B)
- CUBN (cubilin)
- AGMAT (agmatinase (putative))
- TMEM38A (transmembrane protein 38A)
- GHRL (ghrelin and obestatin prepropeptide)
- CTSS (cathepsin S)
- LRRK2 (leucine rich repeat kinase 2)
- CSTB (cystatin B)
- KLK1 (kallikrein 1)
- FGR (FGR proto-oncogene, Src family tyrosine kinase)
- RAB11FIP3 (RAB11 family interacting protein 3)
- FBN2 (fibrillin 2)
- PLBD1 (phospholipase B domain containing 1)
- PKIA (cAMP-dependent protein kinase inhibitor alpha)
- GATM (glycine amidinotransferase)
- ERP27 (endoplasmic reticulum protein 27)
- APOA1 (apolipoprotein A1)
- LPCAT1 (lysophosphatidylcholine acyltransferase 1)
- TXNDC5 (thioredoxin domain containing 5)
- PBLD (phenazine biosynthesis like protein domain containing)
- ADGRB2 (adhesion G protein-coupled receptor B2)
- CLIC3 (CLIC family member 3)
- CNFN (cornifelin)
- SLC25A4 (solute carrier family 25 member 4)
- S100A9 (S100 calcium binding protein A9)
- EMC10 (ER membrane protein complex subunit 10)
- GNMT (glycine N-methyltransferase)
- LAPTM4B (lysosomal protein transmembrane 4 beta)
- MLLT11 (MLLT11 transcription factor 7 cofactor)
- ACP5 (acid phosphatase 5, tartrate resistant)
- CRYZ (crystallin zeta)
- OBSCN (obscurin, cytoskeletal calmodulin and titin-interacting RhoGEF)
- PFKP (phosphofructokinase, platelet)
- NAV1 (neuron navigator 1)
- CSTA (cystatin A)
- AKR1B1 (aldo-keto reductase family 1 member B)
- MACROD2 (mono-ADP ribosylhydrolase 2)
- PRAM1 (PML-RARA regulated adaptor molecule 1)
- CACNB2 (calcium voltage-gated channel auxiliary subunit beta 2)
- NCAM1 (neural cell adhesion molecule 1)
- SLC24A4 (solute carrier family 24 member 4)
- PDZK1IP1 (PDZK1 interacting protein 1)
- PPP1R12B (protein phosphatase 1 regulatory subunit 12B)
- CRYL1 (crystallin lambda 1)
- AIPL1 (AIP like 1 HSP90 co-chaperone)
- GCHFR (GTP cyclohydrolase I feedback regulator)
- ALDH1B1 (aldehyde dehydrogenase 1 family member B1)
- CMBL (carboxymethylenebutenolidase homolog)
- MNDA (myeloid cell nuclear differentiation antigen)
- S100P (S100 calcium binding protein P)
- UNC45B (unc-45 myosin chaperone B)
- SLC5A2 (solute carrier family 5 member 2)
- GPR141 (G protein-coupled receptor 141)
- HOPX (HOP homeobox)
- SLC16A4 (solute carrier family 16 member 4)
- MYO1F (myosin IF)
- SLC6A13 (solute carrier family 6 member 13)
- SLC22A31 (solute carrier family 22 member 31)
- TMOD1 (tropomodulin 1)
- SIRPB1 (signal regulatory protein beta 1)
- ISYNA1 (inositol-3-phosphate synthase 1)
- MEGF9 (multiple EGF like domains 9)
- SNTA1 (syntrophin alpha 1)
- FDX1 (ferredoxin 1)
- MARCO (macrophage receptor with collagenous structure)
- AK5 (adenylate kinase 5)
- ESYT3 (extended synaptotagmin 3)
- RNF152 (ring finger protein 152)
- NCF2 (neutrophil cytosolic factor 2)
- SLC4A4 (solute carrier family 4 member 4)
- DUOX1 (dual oxidase 1)
- LRRC39 (leucine rich repeat containing 39)
- SERPINE2 (serpin family E member 2)
- MDH1 (malate dehydrogenase 1)
- ALDH4A1 (aldehyde dehydrogenase 4 family member A1)
- TSPAN2 (tetraspanin 2)

Gene set: Blood-t cell
t cell from blood associated with CL_0000084 (Tabula Sapiens)
